microRNA set: KB-1639H6.2
Species: Homo sapiens
Database: miEAA, NPInter mature

microRNAs (2):
- hsa-miR-135b-5p
- hsa-miR-760
